Organism: Mus musculus
Source: Gene Ontology annotations
Aspect: biological process
Evidence codes: IBA biological aspect of ancestor; IDA direct assay; IEA electronic annotation; IGI genetic interaction; IMP mutant phenotype; ISO sequence orthology; ISS sequence or structural similarity

Genes annotated directly (28):
- Gcg (glucagon): acts upstream of or within, IDA (positively regulates gluconeogenesis; has input G6pc1; has input Pck1) PMID:24051374 | involved in, IBA
- Prkag2 (protein kinase, AMP-activated, gamma 2 non-catalytic subunit): involved in, IBA
- Ctdspl2 (CTD small phosphatase like 2): involved in, IMP PMID:28851713; IEA; ISO
- Ptpn2 (protein tyrosine phosphatase, non-receptor type 2): involved in, IMP PMID:20484139
- Nnmt (nicotinamide N-methyltransferase): involved in, IMP PMID:26168293
- Pfkfb1 (6-phosphofructo-2-kinase/fructose-2,6-biphosphatase 1): involved in, ISO PMID:6265919
- Prkag1 (protein kinase, AMP-activated, gamma 1 non-catalytic subunit): involved in, IBA
- Arpp19 (cAMP-regulated phosphoprotein 19): involved in, IEA; ISO
- Sirt7 (sirtuin 7): involved in, ISS; IEA; ISO
- Sirt6 (sirtuin 6): acts upstream of or within, ISO
- Dgat2 (diacylglycerol O-acyltransferase 2): involved in, ISO; IEA
- Tox4 (TOX high mobility group box family member 4): involved in, IDA PMID:34914893
- Ppargc1a (peroxisome proliferative activated receptor, gamma, coactivator 1 alpha): involved in, IEA; ISO
- Supt20 (SPT20 SAGA complex component): acts upstream of or within, IGI with Gcg (occurs in liver; has input G6pc1) PMID:24051374
- Cry1 (cryptochrome circadian regulator 1): involved in, IDA PMID:29937374
- Ddb1 (damage specific DNA binding protein 1): involved in, IMP PMID:28790135
- Tcf7l2 (transcription factor 7 like 2, T cell specific, HMG box): acts upstream of or within, IMP PMID:23260145
- Ppara (peroxisome proliferator activated receptor alpha): acts upstream of or within, IMP (positively regulates gluconeogenesis) PMID:15232616
- Kat2b (K(lysine) acetyltransferase 2B): acts upstream of or within, IGI with Wdr5 (occurs in liver; positively regulates gluconeogenesis; has input G6pc1; has input Pck1) PMID:24051374; IGI with Gcg (occurs in liver; positively regulates gluconeogenesis; has input G6pc1; has input Pck1) PMID:24051374 | involved in, IEA
- Ppp4r3b (protein phosphatase 4 regulatory subunit 3B): acts upstream of or within, IDA (positively regulates gluconeogenesis) PMID:20876121 | involved in, IEA
- Kat2a (K(lysine) acetyltransferase 2A): acts upstream of or within, IGI with Gcg (occurs in liver; positively regulates gluconeogenesis; has input G6pc1; has input Pck1) PMID:24051374 | involved in, IEA
- Wdr5 (WD repeat domain 5): acts upstream of or within, IGI with Kat2b (occurs in liver; positively regulates gluconeogenesis; has input G6pc1; has input Pck1) PMID:24051374; IGI with Gcg (occurs in liver; positively regulates gluconeogenesis; has input G6pc1; has input Pck1) PMID:24051374
- Prkaca (protein kinase, cAMP dependent, catalytic, alpha): involved in, IDA (positively regulates gluconeogenesis) PMID:23292513
- Sirt1 (sirtuin 1): acts upstream of or within, ISO | involved in, IMP PMID:26168293; ISO; IEA
- Creb1 (cAMP responsive element binding protein 1): involved in, IDA PMID:34914893
- Ppp4r3a (protein phosphatase 4 regulatory subunit 3A): acts upstream of or within, IDA (positively regulates gluconeogenesis) PMID:20876121 | involved in, IEA
- Foxo1 (forkhead box O1): acts upstream of or within, IMP PMID:12783775 | involved in, IDA PMID:34914893; IBA; IEA; ISO
- Prkag3 (protein kinase, AMP-activated, gamma 3 non-catalytic subunit): involved in, IBA

Genes annotated directly: involved in, ISO (5):
Gpt, Oprm1, Hnf4a, Stk11, Hif1a

GO term: positive regulation of gluconeogenesis
Any process that activates or increases the frequency, rate or extent of gluconeogenesis.
Identifier: GO:0045722
Synonyms: up regulation of gluconeogenesis; up-regulation of gluconeogenesis; upregulation of gluconeogenesis
Parent terms: is a regulation of gluconeogenesis; is a positive regulation of biosynthetic process; is a positive regulation of glucose metabolic process
Regulates: positively regulates gluconeogenesis
